# central nervous system (part 2 of 8)

Organism: Mus musculus
Source: Alliance of Genome Resources curated wild-type expression
Aspect: anatomical structure
Further genes annotated only to more specific terms: 8210

Genes expressed here, continued:
- Nudt5 (nudix hydrolase 5): (TS22, RNA in situ) PMID:14681479
- Fap: (TS23, RNA in situ) PMID:21267068
- Ide: (TS22, RNA in situ) PMID:14681479
- Ptprg: (TS21, RT-PCR) PMID:7804149
- Tcf21: (TS16, RNA in situ) PMID:15618518; (TS17, RNA in situ) PMID:15618518
- Tfap2a: (TS27, RNA in situ) PMID:15618518; (TS20, RNase protection) PMID:1989904; 1 more
- Pbrm1 (polybromo 1): (TS17, RNA in situ) PMID:15618518
- Tubb5: (TS24, RNA in situ) PMID:15226823; (TS17, RNA in situ) PMID:14720510
- Cd38: (TS22, RNA in situ) PMID:14681479
- Man1a2 (mannosidase, alpha, class 1A, member 2): (TS22, RNA in situ) PMID:14681479; (TS27, RNA in situ) PMID:17121831; 3 more
- Bach2: (TS17, RNA in situ) PMID:15618518; (TS16, RNA in situ) PMID:15618518; 1 more
- Nsf: (TS22, RNA in situ) PMID:14681479
- Rnf111: (TS21, RNA in situ) PMID:15618518; (TS17, RNA in situ) PMID:15618518; 1 more
- Phf21b: (TS21, RNA in situ) PMID:15618518; (TS27, RNA in situ) PMID:15618518
- Phyh: (TS22, RNA in situ) PMID:14681479
- Bdnf: (TS22, RNA in situ) PMID:14681479
- Birc5: (TS22, RNA in situ) PMID:14681479; (TS17, RNA in situ) PMID:15618518; 1 more
- Foxg1: (TS21, RNA in situ) PMID:15618518; (TS27, RNA in situ) PMID:15618518
- Rnf187: (TS17, RNA in situ) PMID:15618518; (TS21, RNA in situ) PMID:15618518; 2 more
- Gzf1: (TS17, RNA in situ) PMID:15618518
- Chrm1: (TS28, RNA in situ) PMID:15226823
- Rars2: (TS22, RNA in situ) PMID:14681479
- Npl: (TS22, RNA in situ) PMID:14681479
- Espl1: (TS22, RNA in situ) PMID:14681479
- Neurog1: (TS22, RNA in situ) PMID:14681479
- Hs3st3a1: (TS22, RNA in situ) PMID:14681479
- Dcun1d4 (defective in cullin neddylation 1 domain containing 4): (TS18, RNA in situ) PMID:15618518; (TS17, RNA in situ) PMID:15618518
- Aldh1l1 (aldehyde dehydrogenase 1 family, member L1): (TS22, RNA in situ) PMID:14681479
- Zfp697: (TS17, RNA in situ) PMID:15618518
- Mars1: (TS22, RNA in situ) PMID:14681479
- Atf3: (TS17, RNA in situ) PMID:15618518; (TS16, RNA in situ) PMID:15618518
- Mrps17: (TS27, RNA in situ) PMID:15618518; (TS21, RNA in situ) PMID:15618518
- Ipmk: (TS24, RNA in situ) PMID:15226823
- Glcci1: (TS28, RNA in situ) PMID:15226823
- Ireb2: (TS22, RNA in situ) PMID:14681479
- Rhobtb2: (TS21, RNA in situ) PMID:15567721; (TS25, RNA in situ) PMID:15567721; 2 more
- Arfgap2: (TS17, RNA in situ) PMID:15618518; (TS21, RNA in situ) PMID:15618518; 1 more
- Tenm1: (TS22, RNA in situ) PMID:14681479
- Rnf185: (TS16, RNA in situ) PMID:15618518; (TS17, RNA in situ) PMID:15618518
- Mid1ip1: (TS22, RNA in situ) PMID:15070402; (TS19, RNA in situ) PMID:15070402
- Elovl2: (TS22, RNA in situ) PMID:14681479
- Birc6: (TS17, RNA in situ) PMID:15618518
- Yap1: (TS15, RNA in situ) PMID:24462371
- Gtf3a: (TS21, RNA in situ) PMID:15618518; (TS17, RNA in situ) PMID:15618518; 1 more
- Ahcy: (TS22, RNA in situ) PMID:14681479
- Nfatc4 (nuclear factor of activated T cells, cytoplasmic, calcineurin dependent 4): (TS21, RNA in situ) PMID:15618518; (TS17, RNA in situ) PMID:15618518
- Mgll: (TS22, RNA in situ) PMID:14681479
- Parn (poly(A)-specific ribonuclease (deadenylation nuclease)): (TS17, RNA in situ) PMID:15618518
- Sox4: (TS24, RNA in situ) PMID:15226823; (TS26, RNA in situ) PMID:18403418; 7 more
- Nrcam: (TS22, RNA in situ) PMID:14681479
- Abcg1 (ATP binding cassette subfamily G member 1): (TS22, RNA in situ) PMID:14681479
- Lpgat1: (TS22, RNA in situ) PMID:14681479
- Map2k3: (TS22, RNA in situ) PMID:14681479
- Barx1: (TS27, RNA in situ) PMID:15618518; (TS16, RNA in situ) PMID:15618518; 1 more
- Trim39: (TS17, RNA in situ) PMID:15618518; (TS16, RNA in situ) PMID:15618518
- Tcf20 (transcription factor 20): (TS21, RNA in situ) PMID:15618518; (TS17, RNA in situ) PMID:15618518; 1 more
- Cpz: (TS22, RNA in situ) PMID:14681479
- Uck1: (TS22, RNA in situ) PMID:14681479
- Zfp354a: (TS17, RNA in situ) PMID:15618518
- Taf1d: (TS22, RNA in situ) PMID:14681479
- Gls2: (TS22, RNA in situ) PMID:14681479
- Zfp94: (TS17, RNA in situ) PMID:15618518; (TS16, RNA in situ) PMID:15618518
- Ikzf3: (TS17, RNA in situ) PMID:15618518; (TS18, RNA in situ) PMID:15618518
- Mupc: (TS22, RNA in situ) PMID:14681479
- B4galt5: (TS22, RNA in situ) PMID:14681479
- Trit1: (TS22, RNA in situ) PMID:14681479
- Zfp820: (TS18, RNA in situ) PMID:15618518; (TS17, RNA in situ) PMID:15618518
- Zfp108: (TS17, RNA in situ) PMID:15618518; (TS16, RNA in situ) PMID:15618518
- Set: (TS28, RNA in situ) PMID:15226823
- Atp2b2: (TS20, RNA in situ) PMID:10434059; (TS24, RNA in situ) PMID:10434059; 3 more
- Grp: (TS22, RNA in situ) PMID:14681479
- Mpp2: (TS28, RNA in situ) PMID:15226823
- Zc3h3: (TS17, RNA in situ) PMID:15618518; (TS18, RNA in situ) PMID:15618518
- Mtf1 (metal response element binding transcription factor 1): (TS17, RNA in situ) PMID:15618518
- Tst: (TS22, RNA in situ) PMID:14681479
- Rnf44: (TS21, RNA in situ) PMID:15618518; (TS17, RNA in situ) PMID:15618518
- Nkain4: (TS22, RNA in situ) PMID:14681479
- Esco2: (TS22, RNA in situ) PMID:14681479
- Shox2: (TS17, RNA in situ) PMID:15618518; (TS21, RNA in situ) PMID:15618518; 1 more
- Ephb1: (TS22, RNA in situ) PMID:14681479; (TS19, RNA in situ) PMID:7609620
- Satb2: (TS27, immunohistochemistry) PMID:22892427; (TS17, RNA in situ) PMID:15618518; 1 more
- Zfp574 (zinc finger protein 574): (TS18, RNA in situ) PMID:15618518; (TS17, RNA in situ) PMID:15618518
- Evi5: (TS17, RNA in situ) PMID:15618518
- B930093H17Rik: (TS24, RNA in situ) PMID:15226823
- Pgr: (TS16, RNA in situ) PMID:15618518; (TS18, RNA in situ) PMID:15618518
- Lmo2: (TS22, RNA in situ) PMID:14681479; (TS16, RNA in situ) PMID:15618518; 1 more
- Olig1: (TS27, RNA in situ) PMID:15618518; (TS21, RNA in situ) PMID:15618518
- Acsl1: (TS22, RNA in situ) PMID:14681479
- Neurl3: (TS17, RNA in situ) PMID:15618518
- Klf16: (TS16, RNA in situ) PMID:15618518; (TS20, RNA in situ) PMID:11744383; 1 more
- Scmh1: (TS21, RNA in situ) PMID:10653359; (TS22, RNA in situ) PMID:10653359
- Rnf40 (ring finger protein 40): (TS17, RNA in situ) PMID:15618518
- Sephs2: (TS22, RNA in situ) PMID:14681479
- Zfp639: (TS18, RNA in situ) PMID:15618518; (TS17, RNA in situ) PMID:15618518
- Ints7: (TS28, RNA in situ) PMID:15226823
- Kif1b: (TS17, RNA in situ) PMID:15618518; (TS18, RNA in situ) PMID:15618518
- Aire: (TS17, RNA in situ) PMID:15618518
- Rbfox3: (TS23, immunohistochemistry) PMID:25737280
- Shc3: (TS20, immunohistochemistry) PMID:21117147
- Wnt8b: (TS22, RNA in situ) PMID:14681479
- Cntn3: (TS22, RNA in situ) PMID:14681479
- Atf1: (TS17, RNA in situ) PMID:15618518; (TS18, RNA in situ) PMID:15618518
- Phactr1: (TS28, RNA in situ) PMID:15226823; (TS24, RNA in situ) PMID:22766235
- Grin1: (TS22, RNA in situ) PMID:14681479
- Ubr4 (ubiquitin protein ligase E3 component n-recognin 4): (TS22, RNA in situ) PMID:14681479
- Siah1b: (TS22, RNA in situ) PMID:14681479
- St8sia1: (TS22, RNA in situ) PMID:14681479
- Idh3g: (TS22, RNA in situ) PMID:14681479
- Serpini1 (serine (or cysteine) peptidase inhibitor, clade I, member 1): (TS28, RNA in situ) PMID:15226823
- Rybp: (TS14, RNA in situ) PMID:10369680; (TS16, RNA in situ) PMID:15618518; 1 more
- Chd4: (TS18, RNA in situ) PMID:15618518; (TS21, RNA in situ) PMID:15618518; 1 more
- Nkx6-3: (TS17, RNA in situ) PMID:15618518; (TS18, RNA in situ) PMID:15618518; 1 more
- Gpi1: (TS22, RNA in situ) PMID:14681479
- Slc30a1: (TS22, RNA in situ) PMID:14681479
- Zmym2: (TS17, RNA in situ) PMID:15618518; (TS16, RNA in situ) PMID:15618518
- Trim21: (TS16, RNA in situ) PMID:15618518; (TS17, RNA in situ) PMID:15618518
- Smarca2: (TS17, RNA in situ) PMID:15618518
- Pla2g4b: (TS28, RNA in situ) PMID:15226823; (TS22, RNA in situ) PMID:14681479
- Gulo: (TS22, RNA in situ) PMID:14681479
- Cask: (TS22, RNA in situ) PMID:14681479
- Pnpla7: (TS28, RNA in situ) PMID:15226823
- Grb7: (TS22, immunohistochemistry) PMID:39343875
- Plpp1: (TS22, RNA in situ) PMID:14681479
- Epha3: (TS22, RNA in situ) PMID:14681479; (TS17, RNA in situ) PMID:26238476
- Mylip: (TS22, RNA in situ) PMID:14681479
- Aff1: (TS20, RNA in situ) PMID:9365243; (TS21, RNA in situ) PMID:9365243; 3 more
- Fuz: (TS15, RNA in situ) PMID:21840926
- Mid2: (TS18, RNA in situ) PMID:15618518; (TS20, RT-PCR) PMID:26788540; 8 more
- Sema3c: (TS22, RNA in situ) PMID:14681479
- Hyal3: (TS22, RNA in situ) PMID:14681479
- Gstp1: (TS22, RNA in situ) PMID:14681479
- Cnot8: (TS16, RNA in situ) PMID:15618518; (TS17, RNA in situ) PMID:15618518
- Foxo3: (TS22, RNA in situ) PMID:14681479
- Mesp1: (TS17, RNA in situ) PMID:15618518; (TS21, RNA in situ) PMID:15618518; 2 more
- Brd4: (TS28, RNA in situ) PMID:15226823; (TS27, RNA in situ) PMID:15618518; 2 more
- Kif11: (TS22, RNA in situ) PMID:14681479
- Inpp5k: (TS19, immunohistochemistry) PMID:38559586; (TS21, immunohistochemistry) PMID:38559586
- Nap1l2: (TS23, RNA in situ) PMID:15939374; (TS28, RNA in situ) PMID:15939374; 1 more
- Zbtb14: (TS17, RNA in situ) PMID:15618518
- Plcd3: (TS22, RNA in situ) PMID:14681479
- B3gat3: (TS22, RNA in situ) PMID:14681479
- Vdac2: (TS22, RNA in situ) PMID:14681479
- Calm1 (calmodulin 1): (TS22, RNA in situ) PMID:14681479
- Fzd6: (TS22, RNA in situ) PMID:14681479
- Pomgnt1: (TS22, RNA in situ) PMID:14681479
- Cnbp: (TS17, RNA in situ) PMID:15618518; (TS28, RNA in situ) PMID:15226823
- Abi1: (TS24, RNA in situ) PMID:10995551
- Bcl11a: (TS17, RNA in situ) PMID:15465497; (TS21, RNA in situ) PMID:15618518
- Pla2g10: (TS22, RNA in situ) PMID:14681479
- Hmx1: (TS21, RNA in situ) PMID:15618518; (TS27, RNA in situ) PMID:15618518
- Chst4: (TS22, RNA in situ) PMID:14681479
- Nucks1: (TS28, RNA in situ) PMID:15226823
- Sox2: (TS17, immunohistochemistry) PMID:41803115; (TS21, RNA in situ) PMID:15618518; 5 more
- Prdm6: (TS19, RNA in situ) PMID:16537907
- Klf12: (TS27, RNA in situ) PMID:15618518; (TS21, RNA in situ) PMID:15618518; 1 more
- Zfp120: (TS19, RNA in situ) PMID:15618518; (TS17, RNA in situ) PMID:15618518
- Zfp39: (TS17, RNA in situ) PMID:15618518; (TS21, RNA in situ) PMID:15618518
- Pax3: (TS21, RNA in situ) PMID:15618518; (TS15, RNA in situ) PMID:11823447; 3 more
- Klf10: (TS17, RNA in situ) PMID:15618518; (TS18, RNA in situ) PMID:15618518
- Mlx: (TS16, RNA in situ) PMID:15618518; (TS18, RNA in situ) PMID:15618518; 4 more
- Aff3 (AF4/FMR2 family, member 3): (TS22, RNA in situ) PMID:14681479
- Dars1: (TS22, RNA in situ) PMID:14681479
- Gba1: (TS22, RNA in situ) PMID:14681479
- Sox21: (TS27, RNA in situ) PMID:15618518; (TS17, RNA in situ) PMID:15618518; 2 more
- Zfp30: (TS18, RNA in situ) PMID:15618518; (TS17, RNA in situ) PMID:15618518
- Acss3: (TS22, RNA in situ) PMID:14681479
- Pank4: (TS22, RNA in situ) PMID:14681479
- Cyp7b1 (cytochrome P450, family 7, subfamily b, polypeptide 1): (TS22, RNA in situ) PMID:14681479
- Elovl5: (TS22, RNA in situ) PMID:14681479
- Ephb2: (TS16, immunohistochemistry) PMID:8134103; (TS15, RNA in situ) PMID:7947319; 3 more
- App: (TS22, RNA in situ) PMID:14681479
- Slc12a2: (TS24, RNA in situ) PMID:16814616
- Gtf2h2: (TS17, RNA in situ) PMID:15618518; (TS22, RNA in situ) PMID:14681479
- Zscan10: (TS20, RNA in situ) PMID:25111779
- Hoxc4 (homeobox C4): (TS17, RNA in situ) PMID:15618518; (TS17, RNA in situ) PMID:26238476
- Arrdc3: (TS28, RNA in situ) PMID:15226823; (TS24, RNA in situ) PMID:15226823
- Lims1: (TS21, RNA in situ) PMID:15618518; (TS17, RNA in situ) PMID:15618518
- Abcf1: (TS19, knock-in reporter) PMID:28542262
- Rnaseh2c: (TS28, RNA in situ) PMID:15226823
- Rela: (TS17, RNA in situ) PMID:15618518
- Usf2 (upstream transcription factor 2): (TS21, RNA in situ) PMID:15618518; (TS24, RNA in situ) PMID:15226823; 1 more
- Zfp109 (zinc finger protein 109): (TS17, RNA in situ) PMID:15618518
- Hnrnpdl: (TS22, RNA in situ) PMID:14681479
- Mapk3: (TS22, RNA in situ) PMID:14681479
- Slc38a7 (solute carrier family 38, member 7): (TS22, RNA in situ) PMID:14681479
- Pum1: (TS24, RNA in situ) PMID:15226823
- Myo1h: (TS28, RNA in situ) PMID:15226823
- Carns1 (carnosine synthase 1): (TS22, RNA in situ) PMID:14681479
- Slc38a10: (TS22, RNA in situ) PMID:14681479
- Tomm20: (TS14, immunohistochemistry) PMID:30655546
- Pbx3: (TS24, RNA in situ) PMID:15226823; (TS27, RNA in situ) PMID:15618518; 3 more
- Syt7: (TS22, RNA in situ) PMID:14681479
- Ybx1: (TS28, RNA in situ) PMID:15226823
- Rtn2: (TS22, RNA in situ) PMID:14681479; (TS27, RNA in situ) PMID:15618518
- Etv1: (TS21, RNA in situ) PMID:15618518; (TS27, RNA in situ) PMID:15618518
- Nkx6-1: (TS27, RNA in situ) PMID:15618518; (TS21, RNA in situ) PMID:15618518
- Fzd9 (frizzled class receptor 9): (TS24, RNA in situ) PMID:15226823; (TS15, RNA in situ) PMID:10198163; 1 more
- Zfp532: (TS17, RNA in situ) PMID:15618518; (TS18, RNA in situ) PMID:15618518
- Clstn1: (TS28, RNA in situ) PMID:15226823; (TS26, RNA in situ) PMID:24613359; 2 more
- Pgghg (protein glucosylgalactosylhydroxylysine glucosidase): (TS22, RNA in situ) PMID:14681479
- Nfib: (TS21, RNA in situ) PMID:15618518; (TS22, RNA in situ) PMID:14681479; 1 more
- Klhl40: (TS17, RNA in situ) PMID:15618518
- Fth1: (TS22, RNA in situ) PMID:14681479
- Pcx: (TS22, RNA in situ) PMID:14681479
- Tbx10: (TS17, RNA in situ) PMID:15618518
- Trp53: (TS20, RNA in situ) PMID:1821855; (TS17, RNA in situ) PMID:15618518; 4 more
- Tspan14: (TS28, RNA in situ) PMID:15226823
- Rnf20: (TS17, RNA in situ) PMID:15618518; (TS21, RNA in situ) PMID:15618518
- Sec11c: (TS22, RNA in situ) PMID:14681479
- Dbt: (TS22, RNA in situ) PMID:14681479
- Enpp2: (TS22, RNA in situ) PMID:14681479
- Wnt6: (TS22, RNA in situ) PMID:14681479
- Wt1: (TS16, RNA in situ) PMID:15618518; (TS17, RNA in situ) PMID:15618518; 1 more
- Dusp6: (TS15, RNA in situ) PMID:16831426
- Efna5: (TS22, RNA in situ) PMID:14681479
- Bspry: (TS18, RNA in situ) PMID:15618518; (TS17, RNA in situ) PMID:15618518
- Adm: (TS20, RNA in situ) PMID:9808778
- Katnip: (TS28, RNA in situ) PMID:15226823
- Kat6b: (TS17, RNA in situ) PMID:15618518; (TS18, RNA in situ) PMID:15618518
- Gclc: (TS22, RNA in situ) PMID:14681479
- Pbk (PDZ binding kinase): (TS22, RNA in situ) PMID:14681479; (TS24, RNA in situ) PMID:15226823
- Me1: (TS22, RNA in situ) PMID:14681479
- Polr1d: (TS22, RNA in situ) PMID:14681479
- Atp1b3: (TS22, RNA in situ) PMID:14681479
- Polr1e: (TS22, RNA in situ) PMID:14681479; (TS16, RNA in situ) PMID:15618518; 1 more
- Dnmt3l: (TS22, RNA in situ) PMID:14681479
- Pdgfra: (TS22, RNA in situ) PMID:14681479
- Abcd4: (TS22, RNA in situ) PMID:14681479
- Pygl (liver glycogen phosphorylase): (TS22, RNA in situ) PMID:14681479
- Tcea3: (TS17, RNA in situ) PMID:15618518
- Hsdl1: (TS28, RNA in situ) PMID:15226823
- Syt6 (synaptotagmin VI): (TS22, RNA in situ) PMID:14681479
- Slc36a2: (TS22, RNA in situ) PMID:14681479
- Tgtp1: (TS22, RNA in situ) PMID:14681479
- AI593442: (TS22, RNA in situ) PMID:14681479
- Esrra: (TS18, RNA in situ) PMID:15618518; (TS21, RNA in situ) PMID:15618518; 3 more
- Brd2: (TS27, RNA in situ) PMID:15618518; (TS17, RNA in situ) PMID:15618518; 2 more
- Adgrg1: (TS24, RNA in situ) PMID:15226823; (TS28, RNA in situ) PMID:15226823
- Tfe3 (transcription factor E3): (TS17, RNA in situ) PMID:15618518
- Plod1: (TS22, RNA in situ) PMID:14681479
- Rfx5: (TS17, RNA in situ) PMID:15618518
- Got1: (TS22, RNA in situ) PMID:14681479
- Ca4: (TS22, RNA in situ) PMID:14681479
- Rfx7: (TS22, RNA in situ) PMID:14681479
- Elf2 (E74-like factor 2): (TS18, RNA in situ) PMID:15618518; (TS27, RNA in situ) PMID:15618518; 2 more
- Tkt: (TS22, RNA in situ) PMID:14681479
- Celf3: (TS28, RNA in situ) PMID:15226823
- Ccn1: (TS22, RNA in situ) PMID:14681479
- Cnot1: (TS22, RNA in situ) PMID:14681479
- Tgfbr1 (transforming growth factor, beta receptor I): (TS22, RNA in situ) PMID:14681479
- Fh1: (TS22, RNA in situ) PMID:14681479
- Il15ra: (TS28, RNA in situ) PMID:15226823
- Armc10: (TS17, RNA in situ) PMID:22569362
- Mir7-2: (TS19, knock-in reporter) PMID:22570807; (TS22, RNA in situ) PMID:22186137
- Btbd7: (TS17, RNA in situ) PMID:15618518
- Esrrg: (TS27, RNA in situ) PMID:15618518; (TS17, knock-in reporter) PMID:17618853; 2 more
- En1: (TS15, knock-in reporter) PMID:9315901; (TS22, RNA in situ) PMID:14681479; 1 more
- Pnrc1: (TS22, RNA in situ) PMID:14681479
- Ikzf4: (TS21, RNA in situ) PMID:15618518; (TS17, RNA in situ) PMID:15618518
- Chmp7: (TS15, immunohistochemistry) PMID:37573008; (TS17, immunohistochemistry) PMID:37573008
- Slc38a3: (TS28, RNA in situ) PMID:15226823
- Zfp780b: (TS17, RNA in situ) PMID:15618518; (TS18, RNA in situ) PMID:15618518
- Ilkap: (TS28, RNA in situ) PMID:15226823
- Maged1 (MAGE family member D1): (TS16, immunohistochemistry) PMID:12204258; (TS22, RNA in situ) PMID:12204258; 2 more
- Nr2f1: (TS19, RNA in situ) PMID:7947324; (TS27, RNA in situ) PMID:15618518; 2 more
- Ckb: (TS22, RNA in situ) PMID:14681479
- Zfp62: (TS27, RNA in situ) PMID:15618518; (TS16, RNA in situ) PMID:15618518; 2 more
- Irf1: (TS18, RNA in situ) PMID:15618518; (TS16, RNA in situ) PMID:15618518
- Zfp773: (TS17, RNA in situ) PMID:15618518; (TS21, RNA in situ) PMID:15618518; 1 more
- Yars2: (TS22, RNA in situ) PMID:14681479
- Ghrl: (TS22, RNA in situ) PMID:14681479
- Srm: (TS22, RNA in situ) PMID:14681479
- Scg3: (TS23, RNA in situ) PMID:21267068
- Tacc3: (TS25, RNA in situ) PMID:11025203; (TS14, RNA in situ) PMID:11025203; 3 more
- Tesk2: (TS22, RNA in situ) PMID:14681479
- Pld1: (TS22, RNA in situ) PMID:14681479
- Gucy1b1: (TS22, RNA in situ) PMID:14681479
- Irf4: (TS17, RNA in situ) PMID:15618518
- Pknox2: (TS17, RNA in situ) PMID:15618518; (TS16, RNA in situ) PMID:15618518
- Pax9: (TS17, RNA in situ) PMID:15618518; (TS21, RNA in situ) PMID:15618518
- Mat2a: (TS28, RNA in situ) PMID:15226823
- Tub: (TS26, RNA in situ) PMID:9700199
- Wnt8a: (TS22, RNA in situ) PMID:14681479
- Hrk: (TS20, RNA in situ) PMID:17535852
- Fgf12: (TS22, RNA in situ) PMID:14681479
- Tead1: (TS21, RNA in situ) PMID:15618518; (TS17, RNA in situ) PMID:15618518
- Wnt9a: (TS22, RNA in situ) PMID:14681479
- Ubp1: (TS18, RNA in situ) PMID:15618518; (TS17, RNA in situ) PMID:15618518
- Scaf4: (TS22, RNA in situ) PMID:14681479
- Entpd6: (TS22, RNA in situ) PMID:14681479
- Qrich1: (TS17, RNA in situ) PMID:15618518
- Acsl4: (TS22, RNA in situ) PMID:14681479
- Ptprd: (TS22, RNA in situ) PMID:14681479
- Slc41a3: (TS22, RNA in situ) PMID:14681479
- Ctdsp2: (TS17, RNA in situ) PMID:15618518
- Ndufs1: (TS22, RNA in situ) PMID:14681479
- Canx (calnexin): (TS14, immunohistochemistry) PMID:30655546
- Cdc5l: (TS17, RNA in situ) PMID:15618518
- Pfkp: (TS22, RNA in situ) PMID:17626619; (TS22, RNA in situ) PMID:14681479
- Pde3a: (TS22, RNA in situ) PMID:14681479
- Gpr139: (TS26, RNA in situ) PMID:16378626
- Ercc2: (TS28, RNA in situ) PMID:15226823
- Nsd2 (nuclear receptor binding SET domain protein 2): (TS22, RNA in situ) PMID:14681479
- Zfp3: (TS18, RNA in situ) PMID:15618518; (TS17, RNA in situ) PMID:15618518
- Gtf3c2: (TS22, RNA in situ) PMID:14681479
- Icmt: (TS22, RNA in situ) PMID:14681479
- Cic: (TS18, RNA in situ) PMID:15618518; (TS17, RNA in situ) PMID:15618518; 2 more
- Prdm15: (TS18, RNA in situ) PMID:15618518; (TS17, RNA in situ) PMID:15618518; 1 more
- Eml1: (TS24, RNA in situ) PMID:15226823
- Stard3: (TS22, RNA in situ) PMID:14681479
- Mtmr4: (TS28, RNA in situ) PMID:15226823
- Fdps: (TS22, RNA in situ) PMID:14681479
- Golga4: (TS22, RNA in situ) PMID:14681479
- Pou4f1: (TS27, RNA in situ) PMID:15618518; (TS15, immunohistochemistry) PMID:8645597; 1 more
- Lgalsl: (TS28, RNA in situ) PMID:15226823; (TS24, RNA in situ) PMID:15226823
- Obox5: (TS17, RNA in situ) PMID:15618518
- Cops6: (TS27, RNA in situ) PMID:15618518; (TS17, RNA in situ) PMID:15618518; 2 more
- Prkar1b: (TS22, RNA in situ) PMID:14681479
- Trim3: (TS17, RNA in situ) PMID:15618518; (TS18, RNA in situ) PMID:15618518; 1 more
- Zic2: (TS17, RNA in situ) PMID:15618518
- Efna2: (TS22, RNA in situ) PMID:14681479
- Cyfip2 (cytoplasmic FMR1 interacting protein 2): (TS24, RNA in situ) PMID:30687000; (TS26, RNA in situ) PMID:30687000
- Notch3: (TS22, RNA in situ) PMID:14681479; (TS17, RNA in situ) PMID:11731257
- Psmc3: (TS22, RNA in situ) PMID:14681479
- Gad2: (TS22, RNA in situ) PMID:14681479
- Obox4 (oocyte specific homeobox 4): (TS18, RNA in situ) PMID:15618518; (TS17, RNA in situ) PMID:15618518
- Dlx3: (TS22, RNA in situ) PMID:14681479
- Ano3: (TS20, RNA in situ) PMID:19059364
- Phtf1: (TS24, RNA in situ) PMID:15226823; (TS18, RNA in situ) PMID:15618518; 2 more
- Trip4: (TS24, RNA in situ) PMID:15226823
- Fgf5: (TS22, RNA in situ) PMID:14681479
- Vwc2l: (TS24, RNA in situ) PMID:19852960; (TS20, RNA in situ) PMID:19852960; 2 more
- Tyms: (TS22, RNA in situ) PMID:14681479
- Pdpk1: (TS19, RNA in situ) PMID:12711546
- Snhg1: (TS28, RNA in situ) PMID:15226823
- Xist: (TS24, RNA in situ) PMID:15226823
- Zfy1: (TS17, RNA in situ) PMID:15618518
- Ptbp2 (polypyrimidine tract binding protein 2): (TS22, RNA in situ) PMID:14681479
- Ascl1: (TS27, RNA in situ) PMID:15618518; (TS15, RNA in situ) PMID:9126297; 2 more
- Pou2f1 (POU domain, class 2, transcription factor 1): (TS17, RNA in situ) PMID:15618518; (TS21, RNA in situ) PMID:15618518
- Tbx21: (TS27, RNA in situ) PMID:15618518; (TS17, RNA in situ) PMID:15618518; 1 more
- Acot1: (TS22, RNA in situ) PMID:14681479
- Nr4a1: (TS27, RNA in situ) PMID:15618518; (TS18, RNA in situ) PMID:15618518; 1 more
- Egr2 (early growth response 2): (TS18, RNA in situ) PMID:15618518; (TS17, RNA in situ) PMID:15618518
- Kcnip2: (TS22, RNA in situ) PMID:14681479
- Zfp454: (TS17, RNA in situ) PMID:15618518; (TS18, RNA in situ) PMID:15618518
- Pkia (protein kinase inhibitor, alpha): (TS22, RNA in situ) PMID:14681479
- Polr2f: (TS28, RNA in situ) PMID:15226823; (TS22, RNA in situ) PMID:14681479
- Rbpjl: (TS17, RNA in situ) PMID:15618518
- Hmbox1: (TS17, RNA in situ) PMID:15618518
- Bambi: (TS22, RNA in situ) PMID:14681479
- Dpf1: (TS17, RNA in situ) PMID:15618518; (TS21, RNA in situ) PMID:15618518; 1 more
- Fgfr2: (TS14, RNA in situ) PMID:12810586; (TS22, RNA in situ) PMID:14681479; 1 more
- Cgas: (TS28, RNA in situ) PMID:15226823
- Aurka: (TS24, RNA in situ) PMID:15226823
- Phgdh: (TS22, RNA in situ) PMID:14681479
- Slco4a1 (solute carrier organic anion transporter family, member 4a1): (TS28, RNA in situ) PMID:15226823
- Rplp2: (TS28, RNA in situ) PMID:15226823
- Creg1: (TS18, RNA in situ) PMID:15618518; (TS16, RNA in situ) PMID:15618518
- Crebzf: (TS22, RNA in situ) PMID:14681479; (TS24, RNA in situ) PMID:15226823
- Ddr1: (TS28, RNA in situ) PMID:15226823
- Rnf11: (TS17, RNA in situ) PMID:15618518; (TS16, RNA in situ) PMID:15618518; 2 more
- Pla2g2f: (TS22, RNA in situ) PMID:14681479
- Auts2: (TS22, RNA in situ) PMID:14681479; (TS23, immunohistochemistry) PMID:25519132
- Pura: (TS22, RNA in situ) PMID:14681479
- Vps36: (TS17, immunohistochemistry) PMID:37573008
- Slc6a6: (TS28, RNA in situ) PMID:15226823
- Arid1a: (TS22, RNA in situ) PMID:14681479; (TS27, RNA in situ) PMID:15618518; 3 more
- Vwc2: (TS26, RNA in situ) PMID:19852960; (TS22, RNA in situ) PMID:19852960; 2 more
- Bmp7: (TS21, RNA in situ) PMID:7490098; (TS28, RNA in situ) PMID:15226823
- Pdgfb: (TS23, immunohistochemistry) PMID:1324805
- Kars1: (TS22, RNA in situ) PMID:14681479
- Wars1: (TS22, RNA in situ) PMID:14681479
- Atp6v0e2: (TS22, RNA in situ) PMID:14681479; (TS27, RNA in situ) PMID:15618518; 1 more
- Ifnar1: (TS22, RNA in situ) PMID:14681479
- Arhgap8: (TS17, RNA in situ) PMID:26238476
- Ppara (peroxisome proliferator activated receptor alpha): (TS17, RNA in situ) PMID:15618518; (TS16, RNA in situ) PMID:15618518
- Prdx1: (TS22, RNA in situ) PMID:14681479
- Adcy5: (TS22, RNA in situ) PMID:14681479
- Gm20186: (TS22, RNA in situ) PMID:14681479
- Rfx1: (TS27, RNA in situ) PMID:15618518; (TS17, RNA in situ) PMID:15618518; 1 more
- Zscan5b: (TS17, RNA in situ) PMID:15618518
- Homer1: (TS22, RNA in situ) PMID:14681479
- Fgf1: (TS21, RT-PCR) PMID:7682010; (TS18, RT-PCR) PMID:7682010; 1 more
- Dmrt2: (TS21, RNA in situ) PMID:15618518; (TS17, RNA in situ) PMID:15618518; 1 more
- Crtc2: (TS22, RNA in situ) PMID:14681479
- Syap1: (TS17, RNA in situ) PMID:15618518; (TS18, RNA in situ) PMID:15618518
- Wnt3: (TS15, RNA in situ) PMID:8275860; (TS22, RNA in situ) PMID:14681479; 2 more
- Farsa: (TS22, RNA in situ) PMID:14681479
- Neurod1: (TS27, RNA in situ) PMID:15618518; (TS22, RNA in situ) PMID:14681479; 1 more
- Fubp3: (TS22, RNA in situ) PMID:14681479
- Nr6a1: (TS17, RNA in situ) PMID:9323461; (TS21, RNA in situ) PMID:15618518
- Eed: (TS17, RNA in situ) PMID:15618518
- B3gnt2: (TS22, RNA in situ) PMID:14681479
- Abca1: (TS22, RNA in situ) PMID:14681479
- Zbtb33: (TS17, RNA in situ) PMID:15618518
- Epcip: (TS22, RNA in situ) PMID:14681479
- Bub1 (BUB1, mitotic checkpoint serine/threonine kinase): (TS22, RNA in situ) PMID:14681479
- Zfp93: (TS17, RNA in situ) PMID:15618518
- Ptgds: (TS22, RNA in situ) PMID:14681479
- Atp6v1g2: (TS22, RNA in situ) PMID:14681479; (TS17, RNA in situ) PMID:12133826
- Sat1: (TS22, RNA in situ) PMID:14681479
- Kdelr1: (TS28, RNA in situ) PMID:15226823
- Taf6: (TS17, RNA in situ) PMID:15618518
- Tmem59l: (TS24, RNA in situ) PMID:15226823
- Rad18: (TS18, RNA in situ) PMID:15618518; (TS17, RNA in situ) PMID:15618518
- Cpsf4: (TS17, RNA in situ) PMID:15618518; (TS18, RNA in situ) PMID:15618518
- Dusp22: (TS22, RNA in situ) PMID:14681479
- Trim32: (TS17, RNA in situ) PMID:15618518
- Klhl21: (TS17, RNA in situ) PMID:15618518; (TS18, RNA in situ) PMID:15618518
- Ivd (isovaleryl coenzyme A dehydrogenase): (TS22, RNA in situ) PMID:14681479
- Cul1: (TS28, RNA in situ) PMID:15226823
- Akap1: (TS24, RNA in situ) PMID:9065479
- Pmf1: (TS24, RNA in situ) PMID:15226823
- Deaf1: (TS28, RNA in situ) PMID:15226823; (TS17, RNA in situ) PMID:15618518
- Zbtb18: (TS22, RNA in situ) PMID:14681479; (TS21, RNA in situ) PMID:15618518; 1 more
- Bco1 (beta-carotene oxygenase 1): (TS22, RNA in situ) PMID:14681479
- Kat6a: (TS18, RNA in situ) PMID:15618518; (TS17, RNA in situ) PMID:15618518
- Cfl1: (TS24, RNA in situ) PMID:15649475
- Pde7b: (TS22, RNA in situ) PMID:14681479
- Pla2g7: (TS22, RNA in situ) PMID:14681479
- Dkk3 (dickkopf WNT signaling pathway inhibitor 3): (TS22, RNA in situ) PMID:14681479
- Stambp: (TS17, RNA in situ) PMID:15618518
- Per2: (TS17, RNA in situ) PMID:15618518; (TS22, RNA in situ) PMID:14681479; 1 more
- Fev: (TS22, RNA in situ) PMID:14681479; (TS21, RNA in situ) PMID:15618518; 1 more
- Lox: (TS22, RNA in situ) PMID:14681479
- Pds5a: (TS22, RNA in situ) PMID:14681479
- Creb3l2: (TS17, RNA in situ) PMID:15618518
- Lingo2: (TS17, RNA in situ) PMID:18848646
- Fosl2: (TS18, RNA in situ) PMID:15618518; (TS27, RNA in situ) PMID:15618518; 1 more
- Ap1m1: (TS23, RNA in situ) PMID:11591131; (TS20, RNA in situ) PMID:11591131
- Bard1: (TS17, RNA in situ) PMID:15618518
- Ddah1 (dimethylarginine dimethylaminohydrolase 1): (TS22, RNA in situ) PMID:14681479
- Mecp2: (TS24, RNA in situ) PMID:15780747; (TS20, RNA in situ) PMID:15780747; 2 more
- Hpcal1: (TS24, RNA in situ) PMID:15226823; (TS28, RNA in situ) PMID:15226823
- Pycr1: (TS22, RNA in situ) PMID:14681479
- Slc19a1: (TS22, RNA in situ) PMID:14681479
- Abcd3: (TS22, RNA in situ) PMID:14681479
- Dars2: (TS22, RNA in situ) PMID:14681479
- Lgi3: (TS28, RNA in situ) PMID:15226823
- Lrp5: (TS22, RNA in situ) PMID:14681479
- Nkx3-2: (TS22, RNA in situ) PMID:14681479
- Aurkb: (TS22, RNA in situ) PMID:14681479
- Gys1: (TS22, RNA in situ) PMID:14681479
- Alx4: (TS17, RNA in situ) PMID:15618518; (TS22, RNA in situ) PMID:14681479
- 1810009A15Rik: (TS28, RNA in situ) PMID:15226823
- Zfp672: (TS17, RNA in situ) PMID:15618518; (TS16, RNA in situ) PMID:15618518
- Jag2: (TS17, RNA in situ) PMID:9817915; (TS25, RNA in situ) PMID:9817915; 1 more
- Zfp213: (TS18, RNA in situ) PMID:15618518; (TS17, RNA in situ) PMID:15618518
- Rars1: (TS22, RNA in situ) PMID:14681479
- Pygb: (TS22, RNA in situ) PMID:14681479
- Maml3: (TS17, RNA in situ) PMID:15618518
- Pias2: (TS17, RNA in situ) PMID:15618518
- Pgrmc1: (TS22, RNA in situ) PMID:14681479
- Jtb (jumping translocation breakpoint): (TS21, RNA in situ) PMID:41155247
- Adcy1: (TS22, RNA in situ) PMID:14681479
- Sh3gl2: (TS22, RNA in situ) PMID:10816441
- Adamts5: (TS22, RNA in situ) PMID:14681479
- Hsd3b8: (TS22, RNA in situ) PMID:14681479
- Cd59a: (TS28, RNA in situ) PMID:15226823
- Zfp28: (TS17, RNA in situ) PMID:15618518
- Ugt1a6a: (TS22, RNA in situ) PMID:14681479
- Ntan1: (TS22, RNA in situ) PMID:14681479
- Irf9: (TS17, RNA in situ) PMID:15618518; (TS28, RNA in situ) PMID:15226823; 1 more
- Galk1 (galactokinase 1): (TS22, RNA in situ) PMID:14681479
- Cdk5: (TS22, RNA in situ) PMID:14681479
- Mkrn1: (TS17, RNA in situ) PMID:15618518; (TS21, RNA in situ) PMID:10843807
- Apobec3 (apolipoprotein B mRNA editing enzyme, catalytic polypeptide 3): (TS22, RNA in situ) PMID:14681479
- Stk25: (TS22, RNA in situ) PMID:14681479; (TS28, RNA in situ) PMID:15226823
- Gpd2: (TS22, RNA in situ) PMID:14681479
- Mboat2: (TS22, RNA in situ) PMID:14681479
- Rab11fip4: (TS15, RNA in situ) PMID:17089410; (TS17, RNA in situ) PMID:17089410
- Zfp524: (TS21, RNA in situ) PMID:15618518
- Ankrd6: (TS20, RNA in situ) PMID:12203740
- Manba: (TS22, RNA in situ) PMID:14681479
- Ndufa1: (TS22, RNA in situ) PMID:14681479
- Pklr (pyruvate kinase liver and red blood cell): (TS22, RNA in situ) PMID:14681479
- Txndc12: (TS22, RNA in situ) PMID:14681479

Identifier: EMAPA:16470
Parent terms: part of nervous system
Child terms with annotated genes: future spinal cord (2704); central nervous system ganglion (3855); tail central nervous system (99); brain (11319); central nervous system nerve (17); spinal cord (6370); meninges (2225); floor plate (432); central nervous system roof plate (1959); central nervous system vascular element (197); ventricular layer (3842); neural plate (500); white matter (379); primitive meninges (11); gray matter (7457); ependyma (133); neuraxis flexure (4); alar plate (5440); basal plate (2795); glia limitans (1)
